Gene list: TG(24:1(15Z)/15:0/20:4(8Z,11Z,14Z,17Z))
Species: Homo sapiens
Database: Harmonizome dataset HMDB Metabolites of Enzymes
Link: http://www.hmdb.ca/metabolites/HMDB51944
Set type: metabolite
Association: protein-metabolite associations by manual literature curation
Measurement: association by literature curation

Genes (34):
- APOA1 (apolipoprotein A1)
- APOA4 (apolipoprotein A4)
- APOA5 (apolipoprotein A5)
- APOB (apolipoprotein B)
- APOC3 (apolipoprotein C3)
- APOE (apolipoprotein E)
- CD36 (CD36 molecule (CD36 blood group))
- CEL (carboxyl ester lipase)
- CES1 (carboxylesterase 1)
- CETP (cholesteryl ester transfer protein)
- CPT1A (carnitine palmitoyltransferase 1A)
- CPT1B (carnitine palmitoyltransferase 1B)
- CPT2 (carnitine palmitoyltransferase 2)
- DGAT1 (diacylglycerol O-acyltransferase 1)
- DGAT2 (diacylglycerol O-acyltransferase 2)
- LIPA (lipase A, lysosomal acid type)
- LIPC (lipase C, hepatic type)
- LIPE (lipase E, hormone sensitive type)
- LIPF (lipase F, gastric type)
- LIPG (lipase G, endothelial type)
- LPL (lipoprotein lipase)
- MGLL (monoglyceride lipase)
- MOGAT1 (monoacylglycerol O-acyltransferase 1)
- MOGAT2 (monoacylglycerol O-acyltransferase 2)
- MOGAT3 (monoacylglycerol O-acyltransferase 3)
- MTTP (microsomal triglyceride transfer protein)
- P4HB (prolyl 4-hydroxylase subunit beta)
- PLB1 (phospholipase B1)
- PNLIP (pancreatic lipase)
- PNLIPRP1 (pancreatic lipase related protein 1)
- PNLIPRP2 (pancreatic lipase related protein 2 (gene/pseudogene))
- PNPLA3 (patatin like domain 3, 1-acylglycerol-3-phosphate O-acyltransferase)
- PNPLA4 (patatin like domain 4, phospholipase and triacylglycerol lipase)
- SLC27A1 (solute carrier family 27 member 1)
